Organism: Homo sapiens
Source: Enrichr library Virus-Host PPI P-HIPSTer 2020
Set type: human proteins that interact, or are predicted to interact, with a virus or viral protein
Resource: http://phipster.org/

Genes (20):
- APP (amyloid beta precursor protein)
- ATM (ATM serine/threonine kinase)
- BAG3 (BAG cochaperone 3)
- BRCA1 (BRCA1 DNA repair associated)
- CTNNB1 (catenin beta 1)
- EP300 (EP300 lysine acetyltransferase)
- ESR1 (estrogen receptor 1)
- GRB2 (growth factor receptor bound protein 2)
- HSPA4 (heat shock protein family A (Hsp70) member 4)
- SFN (stratifin)
- SRC (SRC proto-oncogene, non-receptor tyrosine kinase)
- STAT1 (signal transducer and activator of transcription 1)
- STAT3 (signal transducer and activator of transcription 3)
- UBC (ubiquitin C)
- YWHAB (tyrosine 3-monooxygenase/tryptophan 5-monooxygenase activation protein beta)
- YWHAE (tyrosine 3-monooxygenase/tryptophan 5-monooxygenase activation protein epsilon)
- YWHAG (tyrosine 3-monooxygenase/tryptophan 5-monooxygenase activation protein gamma)
- YWHAH (tyrosine 3-monooxygenase/tryptophan 5-monooxygenase activation protein eta)
- YWHAQ (tyrosine 3-monooxygenase/tryptophan 5-monooxygenase activation protein theta)
- YWHAZ (tyrosine 3-monooxygenase/tryptophan 5-monooxygenase activation protein zeta)

Set: Human adenovirus 7d2 peripentonal hexon associated protein IIIa precursor (gene: L1)
